# pyrimidine- and adenosine-specific:sodium symporter activity

Organism: Mus musculus
Source: Gene Ontology annotations
Aspect: molecular function
Evidence codes: IBA biological aspect of ancestor; IDA direct assay; IEA electronic annotation; ISO sequence orthology; ISS sequence or structural similarity

Enables the transfer of a solute or solutes from one side of a membrane to the other according to the reaction: (pyrimidine nucleoside or adenosine)(out) + Na+(out) = (pyrimidine nucleoside or adenosine)(in) + Na+(in).

Genes annotated directly (5):
- Slc28a1 (solute carrier family 28 (sodium-coupled nucleoside transporter), member 1): enables, ISS; IBA; ISO; IEA
- Slc28a2 (solute carrier family 28 (sodium-coupled nucleoside transporter), member 2): enables, ISO
- Slc28a2b (solute carrier family 28 member 2b): enables, ISO
- Slc28a3 (solute carrier family 28 (sodium-coupled nucleoside transporter), member 3): enables, IDA PMID:11032837; IBA
- Slc29a1 (solute carrier family 29 (nucleoside transporters), member 1): enables, ISS; IEA; ISO

Identifier: GO:0015389
Parent terms: is a purine nucleobase transmembrane transporter activity; is a pyrimidine nucleobase transmembrane transporter activity; is a nucleoside:sodium symporter activity; is a nucleobase:monoatomic cation symporter activity
